TICLOPIDINE
Homo sapiens, Enrichr library DGIdb Drug Targets 2024

Set type: protein targets of a drug or compound
Resource: https://dgidb.org/

Genes (10):
- CYP1A2 (cytochrome P450 family 1 subfamily A member 2)
- CYP2B6 (cytochrome P450 family 2 subfamily B member 6)
- CYP2C9 (cytochrome P450 family 2 subfamily C member 9)
- CYP2D6 (cytochrome P450 family 2 subfamily D member 6 (gene/pseudogene))
- CYP3A4 (cytochrome P450 family 3 subfamily A member 4)
- HLA-A (major histocompatibility complex, class I, A)
- HLA-B (major histocompatibility complex, class I, B)
- HLA-DQB1 (major histocompatibility complex, class II, DQ beta 1)
- HLA-DRB1 (major histocompatibility complex, class II, DR beta 1)
- P2RY12 (purinergic receptor P2Y12)
